GO term: synaptic vesicle membrane
Species: Gallus gallus
Database: Gene Ontology annotations
Description: The lipid bilayer surrounding a synaptic vesicle.
Identifier: GO:0030672
Parent terms: is a exocytic vesicle membrane; part of synaptic vesicle
Child terms with annotated genes: extrinsic component of synaptic vesicle membrane (3)
Aspect: cellular component
Evidence codes: IBA biological aspect of ancestor; IEA electronic annotation; ISS sequence or structural similarity

Genes annotated directly (4):
- DTNBP1 (dystrobrevin binding protein 1): is active in, IBA | located in, IEA; ISS
- PTPRS (protein tyrosine phosphatase, receptor type S): located in, IEA; ISS
- RAB3A (RAB3A, member RAS oncogene family): is active in, IBA; IEA
- SLC17A5 (solute carrier family 17 member 5): is active in, IEA | located in, IEA

Genes annotated directly: located in, IEA (21):
AMPH, ATP6AP2, ATP6V0A1, ATP6V0C, ATP6V1B2, BCL2L1, DNM1L, ICA1, LAMP5, PTPRD, RPH3A, SCAMP5, SLC30A3, SLC35F1, SLC35G2, SLC5A7, STX1A, SVOP, SYT12, SYT2, SYT7

Genes annotated directly: is active in, IBA (18):
- A0A8V0X654
- A0A8V0Y343
- A0A8V1AB59
- ATP6V1G1 (ATPase H+ transporting V1 subunit G1)
- ATP6V1G3 (ATPase H+ transporting V1 subunit G3)
- BORCS5 (BLOC-1 related complex subunit 5)
- CLTA (clathrin light chain A)
- CLTB (clathrin light chain B)
- LOC415414 (unc-13-like)
- MCTP2 (multiple C2 and transmembrane domain containing 2)
- PHAF1 (phagosome assembly factor 1)
- SLC18B1 (solute carrier family 18 member B1)
- SLC32A1 (solute carrier family 32 member 1)
- STX10 (syntaxin 10)
- SYPL1 (synaptophysin like 1)
- SYPL2 (synaptophysin like 2)
- SYT13 (synaptotagmin 13)
- UNC13A (unc-13 homolog A)

Genes annotated directly: is active in, IBA | located in, IEA (13):
- SYT8 (synaptotagmin 8)
- SV2A (synaptic vesicle glycoprotein 2A)
- LOC107049953 (semaphorin-4C-like)
- SLC18A2 (solute carrier family 18 member A2)
- TMEM163 (transmembrane protein 163)
- SLC17A8 (solute carrier family 17 member 8)
- MCTP1 (multiple C2 and transmembrane domain containing 1)
- A0A8V0Z2H4
- SV2C (synaptic vesicle glycoprotein 2C)
- SYN2 (synapsin II)
- SYT1 (synaptotagmin 1)
- OTOF (otoferlin)
- SV2B (synaptic vesicle glycoprotein 2B)

Genes annotated directly: is active in, IEA (10):
DLG2, CPLX3, ANP32E, TAFA4, PHF24, RAC1, SYT9, ARPC2, SLC35D3, RAB26

Further genes annotated to more specific terms (2):
A0A8V0ZNI0, ATM
